Organism: Mus musculus (genes given as human orthologs)
Source: Harmonizome dataset MPO Gene-Phenotype Associations
Set type: phenotype
Association: gene-phenotype associations from phenotyping studies of knockout mice
Measurement: association by various assays depending on phenotype

Genes (19):
- ITGB1 (integrin subunit beta 1)
- SIRT1 (sirtuin 1)
- SMOC1 (SPARC related modular calcium binding 1)
- IRF6 (interferon regulatory factor 6)
- CHD7 (chromodomain helicase DNA binding protein 7)
- SFRP2 (secreted frizzled related protein 2)
- FLVCR1 (FLVCR choline and heme transporter 1)
- HOXA13 (homeobox A13)
- ROR2 (ROR family WNT receptor 2)
- RDH10 (retinol dehydrogenase 10)
- GLI3 (GLI family zinc finger 3)
- HOXD13 (homeobox D13)
- JAG2 (jagged canonical Notch ligand 2)
- BHLHA9 (basic helix-loop-helix family member a9)
- GDF5 (growth differentiation factor 5)
- BMPR1B (bone morphogenetic protein receptor type 1B)
- FBN2 (fibrillin 2)
- MDGA2 (MAM domain containing glycosylphosphatidylinositol anchor 2)
- IHH (Indian hedgehog signaling molecule)

Gene list: abnormal digit development
anomaly in the formation of the digits (Mammalian Phenotype Ontology, MP_0006280)
Link: http://www.informatics.jax.org/searches/Phat.cgi?id=MP:0006280
